Organism: Homo sapiens
Source: Harmonizome dataset GAD Gene-Disease Associations
Set type: disease
Association: gene-disease associations curated from genetic association studies
Measurement: genetic association by data aggregation from genome-wide association and other genetic association studies

Genes (14):
TNF, MMP1, LPL, IL10, APOE, FCGR2A, F7, FCGR3A, SERPINA1, IL1B, IL1R1, IL1RN, IL1A, CTSC

Set: cardiovascular disease; periodontal disease
disease cluster belonging to disease group cardiovascular (Genetic Association Database)
